PL18
Homo sapiens, Harmonizome dataset COSMIC Cell Line Gene CNV Profiles

cell line derived from -666 (Catalogue of Somatic Mutations In Cancer)

Set type: cell line
Association: gene-cell line associations by copy number variation of gene across cell lines
Measurement: copy number variation by microarray

High copy number (631):
STRIP2, LEP, AHCYL2, MIR129-1, SMKR1, ATP6V1F, LOC100129148, RBM28, HIPK2, CPA1, NDUFB2, LRRC4, FMC1-LUC7L2, MKRN1, SLC37A3, SVOPL, TMEM209, MIR96, TSPAN33, FLJ40288, GARIN1A, GARIN1B, MIR593, RNA5SP244, TRIM24,
AKR1D1, NRF1, IRF5, LOC100130880, ZC3HC1, TBXAS1, TNPO3, CCDC136, KLHDC10, OPN1SW, CPA5, CPA4, CPA2, CLEC2L, TPI1P2, IMPDH1, FLNC, SNORD46, DENND2A, MIR183, ADCK2, RAB19, IFT56, SSMEM1, ZC3HAV1,
UBE2H, ZC3HAV1L, HTR5A, MIR4468, NDUFB2-AS1, PRRT4, KCP, KLRG2, LUC7L2, CALU, SMO, UBN2, MIR182, HILPDA, PARP12, METTL2B, MGC27345, FMC1, LOC100130705, LOC407835, SND1-IT1, MIR335, ARF5, ZNF800, PAX4,
SND1, MESTIT1, MEST, GCC1, FSCN3, PODXL, CEP41, TSGA13, COPG2, PLXNA4, MIR29B1, KEL, PRSS58, SSBP1, NUP205, SLC13A4, OR9A2, GSTK1, CNOT4, ZYX, OR6W1P, OR9A4, AGK, AKR1B10, TMEM139,
FAM131B, CLEC5A, TMEM140, SLC35B4, FAM180A, CYREN, WEE2-AS1, PRSS37, WDR91, DENND11, LOC653739, MOXD2P, BPGM, STMP1, CASP2, LOC93432, OR6V1, TAS2R60, STRA8, TRPV6, TRPV5, MGAM, CLCN1, AGBL3, KLF14,
CALD1, TAS2R38, MIR29A, BRAF, TAS2R40, MRPS33, TAS2R41, TAS2R3, TAS2R5, TAS2R4, EPHB6, EPHA1, MIR592, MKLN1, TMEM178B, WEE2, SOFU1, AKR1B1, POT1, CHRM2, LOC349160, CHCHD3, LUZP6, MIR490, LOC154872,
GPR37, RNF148, RNF133, EPHA1-AS1, CTAGE15, LSM5, ITPRID1, CDK13, PPP1R17, LOC646999, RALA, ITGB8, LOC100130673, MPLKIP, YAE1, POU6F2, MACC1-AS1, TMEM196, INHBA-AS1, DPY19L1P2, POLR1F, MIR550B2, MIR3146, ZNRF2P1, MIR550A2,
PDE1C, INHBA, KBTBD2, MACC1, CPED1, ING3, FERD3L, TWIST1, TSPAN12, KCND2, HDAC9, PRPS1L1, SNX13, COXFA4, PHF14, AHR, ANKRD7, NAA38, ETV1, CRPPA, TSPAN13, AGR2, AGR3, TES, TFEC,
ARL4A, SCIN, SOSTDC1, ASZ1, ST7-OT3, ANKMY2, AGMO, LRRC72, TMEM106B, CTTNBP2, WNT2, VWDE, MEOX2, CAV2, CFTR, POM121L12, THSD7A, SNORD56, ST7-AS2, CAV1, PER3P1, DGKB, ST7-AS1, ST7-OT4, ST7,
MET, CAPZA2, HPVC1, MIR30D, VSTM2A, MIR30B, FAM135B, ZFAT-AS1, KHDRBS3, ST3GAL1, LOC286094, ZFAT, NSUN2, PLEKHG4B, LRRC14B, SRD5A1, SLC12A7, CCDC127, MIR4635, NKD2, UBE2QL1, SEC61G, EXOC3-AS1, IRX2, IRX4,
PDCD6, AHRR, MIR4457, IRX2-DT, CLPTM1L, SDHA, LOC100506688, CEP72, HHLA1, LINC02145, TRIP13, MIR4454, MIR4277, EXOC3, SLC6A19, SLC9A3, TPPP, LOC100996325, MRPL36, MIR4456, SLC9A3-OT1, MED10, NDUFS6, MAL2, SLC6A3,
TNFRSF11B, COLEC10, EFR3A, SDHAP3, LPCAT1, SLC6A18, ADAMTS16, OC90, LOC728613, IRX1, CFAP90, TERT, FASTKD3, MTRR, CCN3, CCT5, ENPP2, ROPN1L, MARCHF6, ZDHHC11, DAP, TAF2, ATPSCKMT, ANKRD33B, ROPN1L-AS1,
CMBL, SAMD12-AS1, DSCC1, EGFR, TARS1, DROSHA, MIR5194, C5orf22, ASAP1-IT1, MIR4458, BASP1-AS1, LOC729506, MIR4636, SEMA5A, TAS2R1, SNORD123, CYRIB, MARCHF11, LOC340113, RXFP3, LOC100506548, PRKAA1, BASP1, NPR3, TTC33,
ZNF622, CARD6, ASAP1, RETREG1, RPL37, SNORD72, SUB1, PLCXD3, LOC401177, ADCY8, AMACR, PTGER4, MROH2B, MYO10, SLC45A2, C7, C1QTNF3, GDNF-AS1, EGFLAM-AS2, DAB2, GSDMC, EGFLAM-AS4, FYB1, IL7R, C9,
SACK1A-AS1, GDNF, ZHX2, SAMD12, SACK1A, C6, WDR70, RICTOR, CPLANE1, EGFLAM, DNAH5, LIFR, SPEF2, LOC100130744, SLC1A3, ANKH, MIR4637, MIR3650, NUP155, OTULINL, DERL1, NIPBL, ANXA2R, OSMR, HMGCS1,
LOC100132356, FBXO4, LOC100506639, LOC153684, CCL28, LOC646719, OXCT1, TRIO, RIMOC1, CAPSL, DEPTOR, GHR, C8orf76, ZBTB35, LOC648987, MIR4663, SELENOP, TMEM267, CCDC152, UGT3A1, RNF139, LMBRD2, RANBP3L, FBXL7, SKP2,
MRPS30, PAIP1, KLHL38, MIR580, C5orf34, UGT3A2, RAI14, TTC23L, HCN1, TYW2, MTBP, BRIX1, HAS2, FBXO32, ZHX1, AGXT2, DNAJC21, ATAD2, HAS2-AS1, RAD1, NTAQ1, PRLR, FGF10, SNTB1, ANXA13,
TATDN1, TMEM65, NDUFB9, MTSS1, NNT, FER1L6-AS1, COL14A1, MRPL13, FAM91A1, ZNF572, SQLE, WASHC5, FER1L6, NSMCE2, LOC340107, TRIB1, CCDC26, LINC00861, SNORA25, LRATD2, MIR595, MIR5707, RBM33, WDR86, VIPR2,
DNAJB6, PRKAG2, EN2, CRYGN, INSIG1, DYNC2I1, UBE3C, NUB1, RHEB, NCAPG2, PAXIP1, MIR3907, PRKAG2-AS1, LINC00689, ESYT2, MIR153-2, CNPY1, PTPRN2, WDR86-AS1, RNU6-34P, ZNF775, TMEM213, ZNF777, RARRES2, ZNF398,
ZNF786, ZNF425, LOC728743, CREB3L2, ZNF212, LOC155060, ATP6V0A4, KIAA1549, KRABD3, ZNF783, RNF32-DT, MNX1, SSPOP, LINC00244, LOC285889, PDIA4, TMEM176B, TMEM176A, LMBR1, ZBED10P, GIMAP8, GIMAP4, ZNF467, LOC100506585, GIMAP5,
GIMAP6, GIMAP7, GIMAP1, GIMAP2, NOM1, SHH, LRRC61, ZNF282, ZNF746, REPIN1, ACTR3C, GIMAP1-GIMAP5, RNF32, PRSS1, FASTK, ATG9B, GBX1, SMARCD3, CDK5, CHPF2, AGAP3, GALNTL5, ASB10, ABCF2, ABCB8,
GALNT11, MIR671, TMUB1, NOS3, KCNH2, SLC4A2, ASIC3, MTRNR2L6, C7orf33, ATP6V0E2-AS1, ZNF862, DGKI, ACTR3B, MIR548T, XRCC2, ATP6V0E2, EZH2, CUL1, PTN, KMT2C, TRB, DPP6, CDR3, MIR548F3, PIP,
TRBV7-8, TAS2R39, LRGUK, AKR1B15, EXOC4, FABP5P3, ARHGEF35, OR2A12, TPK1, NOBOX, OR2A14, OR6B1, OR2A5, OR2F1, GRM8, OR2A2, OR2A25, OR2F2, RNU6-57P, OR2A7, OR2A1, ARHGEF34P, OR2A9P, CTAGE4, ARHGEF5,
MIR548F4, CNTNAP2, TCAF2, LOC154761, CTAGE6, MIR548AQ, SNORD81, TCAF1, MIR548I4, LINC00265, DPY19L1P1, PCAT1, MIR548AR, AVL9, MIR1206, MIR1207, MIR1208, MIR1205, BZW2, LINC02912, CCAT1, NDRG1, POU5F1B, SLA, CCN4,
TENT4A, MIR4278, HPYR1, DNAAF11, BRD9, LOC442132, PHF20L1, TMEM71, ADCY2, TG, KCNQ3, MIR4279, MTMR12, ZFR, ADAMTS12, LOC285692, PDZD2, GOLPH3, CTNND2, LSP1P3, CDH6, PRDM9, CDH10, PMCHL1, CDH9,
CDH12, CDH18, GUSBP1, SNORD112, MIR1204, PVT1

Low copy number (411):
EI24, HYLS1, CDON, PUS3, MGC39545, TMEM218, SIRAL1, SLC37A2, IGSF9B, FOXRED1, GSEC, PATE1, PATE3, DDX25, DCPS, PATE4, RPUSD4, PATE2, ACRV1, STT3A, FEZ1, ST3GAL4, PKNOX2, CHEK1, SRPRA,
TIRAP, KIRREL3-AS2, SNORA40, CFAP300, MMP7, MMP20, TMEM123, CEP126, ANGPTL5, MMP10, MMP12, MMP1, MMP13, MMP27, DYNC2H1, WTAPP1, MMP8, DCUN1D5, MMP3, PGR, TRPC6, MIR3920, LOC101054525, CNTN5, ARHGAP42,
SNORD5, PDGFD, DDI1, DDX10, RAB30, MIR4300, SNORA70E, PCF11, MIR4693, ANKRD42, SIK2, MIR4491, RDX, EXPH5, CCDC90B, PRCP, POGLUT3, C11orf87, MIR34B, CRYAB, PIH1D2, CARD16, GUCY1A2, PPP2R1B, HSPB2,
ALG9, RAB39A, DIXDC1, HSPB2-C11orf52, CFAP68, ELMOD1, FAM181B, HOATZ, DLAT, CASP1, POU2AF2, NKAPD1, CWF19L2, LAYN, ALKBH8, LOC643923, SLN, BTG4, LOC100132078, GRIA4, SLC35F2, MIR34C, SYTL2, FDX1, CASP5,
FAT3, SDHD, TIMM8B, MAML2, CTSC, CCDC83, CCDC89, ARHGAP20, TMEM126B, FDXACB1, LOC643733, CASP12, MSANTD4, TRIM49C, CCDC82, JRKL, MIR4301, NAALAD2, SESN3, KBTBD3, TRIM64B, BCO2, UBTFL1, RAB38, TEX12,
NCAM1, TTC12, PHLDB1, JRKL-AS1, KMT2A, MIR5692A1, CHORDC1, SRSF8, CASP4, MIR4490, TYR, TMEM25, IFT46, TRIM64, AASDHPPT, FOLH1B, CWC15, ANKK1, PTS, TRIM49D2, ARCN1, TRIM77, IL18, ENDOD1, TTC36,
KDM4E, KDM4D, DRD2, TREH, NOX4, MIR1260B, MRE11, DEUP1, DDX6, VPS11, CEP295, BKGD, FOXR1, SNORA18, HYOU1, SIK3, UPK2, SNORA8, CEP57, MIR1304, ANKRD49, CRTAM, CENATAC, JHY, TMPRSS5,
TAF1D, CXCR5, SMCO4, MIR3656, SLC37A4, HMBS, GPR83, PIWIL4, FAM76B, RPS25, LOC100131626, BCL9L, FUT4, TRAPPC4, RPL23AP64, CLDN25, USP28, AMOTL1, SPATA19, MIR4492, ZW10, MTMR2, OAF, SCARNA9, PANX1,
MIR100HG, BSX, MPZL3, HEPHL1, DSCAML1, IZUMO1R, SMIM35, OPCML, MPZL2, MTNR1B, ATP5MG, POU2F3, DPAGT1, LOC100506368, SLC36A4, H2AX, BUD13, CLMP, LOC341056, HTR3B, OR7E2P, MED17, SIDT2, MIR4493, ARHGEF12,
HSPA8, GRIK4, SCN2B, TMEM135, CD3E, FZD4, GRAMD1B, UBE4A, PAFAH1B2, PRSS23, SCN3B, SCN4B, CD3G, CD3D, IL10RA, TRIM29, TMPRSS4, LOC649133, JAML, TLCD5, NTM, C2CD2L, VSTM5, OR6T1, TMPRSS13,
OR10G9, MCAM, OR10G7, NNMT, B3GAT1, APOC3, HEPN1, TMEM225, MFRP, ZNF202, NCAPD3, ROBO3, ROBO4, NHERF4, THY1, HEPACAM, USP2, MSANTD2, OR10G8, ST14, NECTIN1, LOC100652768, NXPE2, NXPE4, TBCEL,
OR8D4, OR8D1, OR8D2, OR8B12, FXYD6-FXYD2, MIR125B1, THYN1, BACE1-AS, NXPE1, MIR100, ZBTB16, SPA17, TAGLN, LOC100128239, BARX2, PCSK7, OR10G4, TMEM45B, SORL1, REXO2, CCDC15, PANX3, RNF26, SIAE, OR10D3,
NLRX1, ABCG4, APLP2, ACAD8, FXYD2, FXYD6, HINFP, ESAM, RBM7, C11orf71, OR10S1, VPS26B, RNF214, PRDM10-DT, CBL, PRDM10, CEP164, OR4D5, B3GAT1-DT, TECTA, SC5D, OR8B8, OR8B4, OR8B3, OR8B2,
VWA5A, BLID, APOA4, OR8A1, VSIG2, LINC02873, GLB1L2, DRC12, MIRLET7A2, JAM3, BACE1, HTR3A, ADAMTS15, SNX19, NRGN, GLB1L3, OR8G2P, OR6M1, OR8G1, NFRKB, FYRD1, OR6X1, ADAMTS8, APOA1, APOA5,
ZBTB44, BIRC2, BIRC3, YAP1, ZC3H12C, NPAT, C11orf65, ATM, CARD17P, POU2AF1, CARD18, ACAT1, CUL5, PICALM, TMEM126A, CREBZF, TRIM53AP, EED, GRM5-AS1, UBASH3B, FHIT, CADM1, MIR3167, TP53AIP1, KCNJ1,
KCNJ5-AS1, ARHGAP32, KIRREL3, KCNJ5, LINC00900, KIRREL3-AS3, DLG2, ME3, HIKESHI, GRM5, CCDC81, ETS1, FLI1, TRIM49, LOC642414, HLA-H, HLA-J, SIGLEC14, MACROD2, DEFB4A, MACROD2-AS1, FAM90A7, FAM90A10, SPAG11A, DEFB107B,
DEFB107A, DEFB105A, ZNF705B, DEFB104B, DEFB106A, SPAG11B, DEFB4B, DEFB103A, DMD, FFAR3, HCG4B
